Phenotype: partial atrioventricular septal defect
Species: Mus musculus
Database: Mouse Genome Informatics, Mammalian Phenotype annotations of single-gene genotypes
Description: a type of atrioventricular septal defect in which the endocardial cushion defects present have an interatrial communication but lack an interventricular communication; the mitral and tricuspid annuli are separate but one or more additional features are present, including primum atrial septal defect (ASD), inlet ventricular septal defect (VSD), cleft of the anterior mitral valve leaflet, and wide anteroseptal tricuspid valve commissure or cleft septal tricuspid leaflet
Identifier: MP:0010414
Synonyms: partial atrioventricular canal defect; partial AVC; partial AVSD; partial common atrioventricular canal; partial ECD; partial endocardial cushion defect
Parent terms: is a atrioventricular septal defect

Genes whose perturbation gives this phenotype (1):
- Bmp4 (bone morphogenetic protein 4): Bmp4<tm1Blh>/Bmp4<tm3.1Blh> PMID:12975322
